GO0033017 sarcoplasmic reticulum membrane
Homo sapiens, miEAA, miRWalk GO mature

microRNAs (47):
- hsa-miR-100-5p
- hsa-miR-615-3p
- hsa-miR-34a-5p
- hsa-let-7b-5p
- hsa-miR-9-5p
- hsa-miR-7-5p
- hsa-miR-197-3p
- hsa-miR-935
- hsa-miR-92a-3p
- hsa-let-7a-5p
- hsa-miR-18a-3p
- hsa-miR-219a-5p
- hsa-miR-26b-5p
- hsa-miR-155-5p
- hsa-miR-142-3p
- hsa-miR-17-5p
- hsa-let-7c-5p
- hsa-miR-124-3p
- hsa-miR-98-5p
- hsa-miR-877-3p
- hsa-miR-331-3p
- hsa-miR-320a-3p
- hsa-miR-130b-3p
- hsa-miR-671-5p
- hsa-miR-421
- hsa-miR-103a-3p
- hsa-miR-218-5p
- hsa-miR-16-5p
- hsa-miR-375-3p
- hsa-miR-505-5p
- hsa-miR-15b-5p
- hsa-miR-221-3p
- hsa-miR-1226-3p
- hsa-miR-21-5p
- hsa-miR-24-3p
- hsa-miR-193b-3p
- hsa-miR-30a-5p
- hsa-miR-25-3p
- hsa-miR-484
- hsa-miR-324-5p
- hsa-miR-186-5p
- hsa-miR-148b-3p
- hsa-miR-1-3p
- hsa-miR-342-5p
- hsa-let-7f-5p
- hsa-miR-31-5p
- hsa-miR-335-5p
